# Endothelial Cell Migration (GO:0043542)

Organism: Homo sapiens
Source: Enrichr library GO Biological Process 2026
Set type: genes annotated to a Gene Ontology biological process
Resource: http://www.geneontology.org/

Genes (47):
- CORO1B (coronin 1B)
- NRP1 (neuropilin 1)
- S100A7A (S100 calcium binding protein A7A)
- SOX18 (SRY-box transcription factor 18)
- MYH9 (myosin heavy chain 9)
- STAT1 (signal transducer and activator of transcription 1)
- PRSS3 (serine protease 3)
- NR4A1 (nuclear receptor subfamily 4 group A member 1)
- PIK3CA (phosphatidylinositol-4,5-bisphosphate 3-kinase catalytic subunit alpha)
- GIPC1 (GIPC PDZ domain containing family member 1)
- CALCA (calcitonin related polypeptide alpha)
- ADGRA2 (adhesion G protein-coupled receptor A2)
- RHOA (ras homolog family member A)
- S100A9 (S100 calcium binding protein A9)
- LGALS8 (galectin 8)
- TGFB1I1 (transforming growth factor beta 1 induced transcript 1)
- S100A7 (S100 calcium binding protein A7)
- PLEKHG5 (pleckstrin homology and RhoGEF domain containing G5)
- PLXND1 (plexin D1)
- S100A12 (S100 calcium binding protein A12)
- ID1 (inhibitor of DNA binding 1)
- S100A2 (S100 calcium binding protein A2)
- PXN (paxillin)
- STARD13 (StAR related lipid transfer domain containing 13)
- GAB1 (GRB2 associated binding protein 1)
- FSTL1 (follistatin like 1)
- LPXN (leupaxin)
- CDH13 (cadherin 13)
- RAB13 (RAB13, member RAS oncogene family)
- EMP2 (epithelial membrane protein 2)
- ABL1 (ABL proto-oncogene 1, non-receptor tyrosine kinase)
- FN1 (fibronectin 1)
- EGR3 (early growth response 3)
- PTP4A3 (protein tyrosine phosphatase 4A3)
- DPP4 (dipeptidyl peptidase 4)
- FAP (fibroblast activation protein alpha)
- NOS3 (nitric oxide synthase 3)
- PRKX (protein kinase cAMP-dependent X-linked catalytic subunit)
- CCN3 (cellular communication network factor 3)
- CYP1B1 (cytochrome P450 family 1 subfamily B member 1)
- VEGFA (vascular endothelial growth factor A)
- S100P (S100 calcium binding protein P)
- SCG2 (secretogranin II)
- CDH5 (cadherin 5)
- LOXL2 (lysyl oxidase like 2)
- TNFSF12 (TNF superfamily member 12)
- S100A8 (S100 calcium binding protein A8)
